CTCFL (CCCTC-binding factor like)
Homo sapiens, ChEA3 tissue library, heart

Content: genes co-expressed with the factor in samples of this tissue

Co-expressed genes (300):
AKR1B15, AL023806.1, C4BPB, HNRNPA1P54, CYB5R5, KLRD1, CCDC30, HELB, ERVW-1, UGT1A1, RP11-169L17.3, SPATA6L, RP1-76C18.1, CCDC122, C8orf34, CHP2, KYNU, IYD, PABPC1P11, KIR3DX1, SHC4, MTRFR, MAGEB10, LINC02898, APOL4,
ITK, RDH16, RP11-2J18.1, POU5F2, PDE6A, SMG1P3, RP11-454F8.2, SIGLEC8, PCDHA4, TMC2, TMEM213, RAB11FIP1P1, ZNF483, RP11-329J18.4, HSPD1P11, ZNF26, SLC22A25, CYP4F8, PRSS48, SLC60A2, RP1L1, NPFFR1, GSTO2, MDM4, TIGD1,
RP11-687F6.4, ANKLE1, KIAA2012, CHRM5, ZNF562, RP11-9J18.1, TPH2, SMG1P5, CIMIP5, RP11-320P11.1, SAG, TNRC6B, EFCAB6, RP11-536C10.3, PPP5D1P, EPPIN, AC004076.7, CCDC144BP, KIF6, FAM227A, ZNF407, CTD-2179L22.1, TCEANC2, C6orf163, ZC3H11D,
ARGFXP2, QRSL1P3, NPAP1, IGFL4, RALGAPA1P1, GPR18, AC007256.5, HTRA4, NXNL2, ZBTB8B, POTEC, HTR3B, STK33, LHFPL5, TTC34, RP11-455G16.1, SMG1P1, TRABD2A, MPV17L, PATE4, ATAD2B, TMEM212, MRPS17P1, RP11-153I24.5, ZNF460,
OMG, LRRTM2, WDFY3, OR7D2, METTL25, LY9, C2orf81, RPL12P20, MBD5, RP11-453N18.1, CSMD3, RP11-203I2.2, AC000367.1, AC010886.2, FADS6, RP11-216N14.7, CLDN20, CDKL5, KCNB1, GS1-115G20.2, AGO3, MTO1, ADGRD2, BIRC6, SHISA9,
MYCBP2, AP005901.1, MYO9A, DDX18P1, RP11-397P13.6, RP11-362F19.2, KMT2C, SMG1, FAM221A, DELEC1, DCP1B, RP11-274B21.1, EFCAB5, GPR137C, HSPE1P13, AC003989.3, FBXO15, MGAT4EP, STK3, AC073333.1, CEP350, GDAP2, LCLAT1, SCAF8, DDHD1,
MYORG, RP11-315D13.1, ZNF788P, ZNF445, MESTP1, HNRNPRP1, OPRD1, FAM47E, ADAM32, KIAA0825, TAS2R30, KANSL1, INO80D, SLFN12L, CLN5, APOBEC4, UTS2B, ZNF141, SUCLG2P4, SSTR2, TAS2R18P, EBLN2, RTTN, HERC1, ZNF552,
ASB3, ZDHHC15, CAP2P1, NCMAP, INTU, ZNF236, RP11-709A23.2, ZBTB25, XRCC2, AC009967.3, MAS1, ACP7, CTD-2262B20.1, COL10A1, ZNF430, ERCC6L2, AL365202.1, BMP2KL, EFHC1, RP11-74M13.4, ZNF674, ZNF333, BMPR1AP1, ASH1L, RP11-119H12.4,
GK5, AP000857.2, ZNF519, CFAP221, REV3L, NOPCHAP1, UBN2, MTND1P21, SULT1C2, KCNRG, SUMO2P8, RP11-474L11.5, PPIAL4G, SERPINA10, CCDC144A, GLIPR1L2, RP4-814D15.1, TBC1D32, CA5A, RAPGEF6, VWA5B1, RP11-631M6.3, RP11-829H16.5, PSMD10P1, RP3-525L6.2,
VPS13B, NANOGP4, RPL29P14, ESR2, NPIPB4, DPY19L2P2, RP11-767N6.2, CCDC169, CFAP107, IQCF3, ZBED6, RP11-571F15.2, TMPRSS4, ZNF549, HTN3, ZNF268, GPATCH2L, RPSAP36, ZNF557, BRD7P4, RP11-114M5.1, ALPK1, GCSAML, PRH2, RP11-82O19.2,
ZNF426, TMEM14EP, AC005086.3, EPS15P1, GYG2P1, RP11-420A21.1, AC006994.1, FLJ42102, KMT2A, SETD2, CPLX4, RPL17P17, CENPC, AL596220.1, AC003989.4, HMGB1P39, GVQW1, ZNF462, DMD, RPS20P22, GPR52, TULP4, ZNF37BP, RP11-820K3.2, NUGGC,
ZNF780A, KAT6B, ZNF490, FMO5, AC124914.3, ZSCAN30, RNF222, BTF3L4P4, RP11-15J10.8, SYCP1, SLC2A3P4, ZKSCAN3, FOXL2NB, ANKAR, BCL2L14, ZNF793, ZNF660, BDP1, MEIOC, KLKP1, ANKRD36C, PCDHGB8P, PFN1P2, RP11-648O15.1, CECR7
